MP_ABSENT_PITUITARY_GLAND
Mus musculus, MSigDB 2026.2.Mm, Mammalian Phenotype Ontology

lack of the gland that is normally suspended from the base of the hypothalamus and which secretes somatotropins, prolactin, TSH (thyroid-stimulating hormone), gonadotropins, adrenal corticotropin

Exact source: MP:0005315

Members (6):
Disp1, Fgf10, Morc2a, Nkx2-1, Nog, Otx2
